familial isolated hypoparathyroidism
Rattus norvegicus, Alliance of Genome Resources disease annotations

A hypoparathyroidism characterized by by abnormal calcium metabolism causing hypocalcemia due to insufficient serum levels of bioactive parathormone (PTH), without other endocrine disorders or developmental defects.

Identifier: DOID:0111387
Synonyms: FIH
Parent terms: is a hypoparathyroidism
Child terms with annotated genes: familial isolated hypoparathyroidism 1 (1); familial isolated hypoparathyroidism 2 (1)
Evidence codes: IEA electronic annotation

Associated genes (1):
- Pth (parathyroid hormone): implicated via orthology, IEA based on PTH (Hsa)

Further genes annotated to more specific terms (1):
- Gcm2 (glial cells missing transcription factor 2)
